# SW1783

Organism: Homo sapiens
Source: Harmonizome dataset COSMIC Cell Line Gene Mutation Profiles
Set type: cell line
Association: gene-cell line associations by mutation of gene in cell line
Measurement: gene mutation by data aggregation

disease: astrocytoma (Cell Line Ontology, CLO_0009191)

Genes (840):
PINK1, TUBB6, MEFV, ADGRB1, SIX4, PPARG, LSS, CASP8AP2, PPIE, KANK2, ZP1, P2RX2, MCL1, ZNF841, DISP3, GPR153, PCSK4, STX3, DNAAF1, SIGLEC8, INHBC, MUC4, FER1L5, RELL2, BTN3A3,
PSAP, TIFA, TRAPPC2B, RELN, ABCA9, CYP21A2, GPR45, PKD1L1, SLC4A2, ZNF296, GLB1L3, MAP3K9, SKA3, RHOG, TAS1R2, A2M, GNAS, KIAA1549, KEL, CSMD2, CHRDL2, LRP2, MYO18B, ZDHHC8, HNRNPC,
CHRNB1, CNTNAP3B, FAM151A, CSMD1, SIX1, MYBBP1A, PTH2R, GORASP2, NT5C1A, RNF26, TIE1, CACNA1H, ZCCHC14, RUSC2, SLC26A5, TRAIP, PLXND1, NOTCH2NLA, CASR, OTX1, TNRC18, PRMT1, GRM4, SIGLEC5, ZNF606,
EVI5, RAB18, NME9, TTN, ANKRD44, IFIH1, ZC2HC1C, NGFR, RERE, PRDM15, ZNF831, UMOD, DVL3, EAF2, PCDHB4, HOMER3, DPP10, OBSCN, TMEM240, MYO7A, OR5I1, APBB1, CDH16, PCDHA7, GALR2,
TPRN, RPS6KA1, ACTC1, MYH7B, CD36, RNF169, PGLYRP2, ARFGEF3, NOP10, PYGM, TCHH, CATSPER1, ABLIM2, CACNA2D3, STARD9, SLX4, USH2A, EVL, UBA3, KRT31, EMILIN2, SERPINA4, OR56A3, TRPM1, VPS35,
SHANK1, CEMIP2, KLK15, IFT81, USP11, KCNJ12, DYTN, RLN3, KIFBP, HTR5A, KRT36, OGDHL, MMP27, RRN3, MUC2, MINDY4, CCDC180, DMRTC2, DHODH, SEMA3G, BRICD5, TLL2, DSCAML1, SLCO6A1, MGAT4C,
GZF1, TICAM1, DNAJC1, KRTAP12-1, TCL1A, SCARA5, ITGB4, ISM2, ZBTB25, GLS, CILP, ZNF783, PTCD1, GRN, MEGF6, ACVR2B, PDGFRA, MYH9, GOLGA8F, CYP11B2, CFAP45, BEND7, FAF1, HIPK3, CHRNA5,
ACAN, MMP15, LAMA5, POP4, TUBB3, RIMS1, PRDM2, ARMC6, C2CD3, SMAD6, POP1, ULK1, SH2D4A, GLI1, SMOC1, CTAG2, GABRQ, OTOG, A2ML1, PDPR, SYNE1, OTUD7A, CABIN1, TNRC6A, SPAG16,
AOX1, RPL23A, DGCR8, CEP290, SLC11A1, FBXO41, KRT77, FILIP1, CNGB1, TAP1, ADRA1A, OBSL1, SEZ6L2, ARSI, TMEM150C, PLA2R1, PCDHGA5, CABLES2, CAMTA2, LMCD1, GOLGA3, KDELR3, SYNJ2, HACD3, GPRC5B,
MED13, RHPN2, PAPPA2, SETBP1, STOML1, HOOK2, RPH3AL, KCNJ11, GRM3, F5, KCTD14, GATA6, MPP4, DGKB, PIK3C2A, PKLR, UBAP2L, GIMAP5, PDE6A, ANKRD26, FCSK, FAM9A, SMPDL3B, LCOR, ZNF764,
ENPP5, NTNG2, ITGAX, SLC36A1, UNC13A, RPS11, ICMT, KRT17, KCNS3, TP53, ARID1B, CLIC5, ZNF195, CDH22, LRRC14, EYS, CIC, MYBPC2, OR2K2, PCDHB6, OR7A5, UPK3A, TAF5L, BMP7, CCDC62,
PLCH1, SCN7A, NAV1, CRAT, MRPS33, HYAL2, NTSR1, GP2, ZBTB22, SNX2, TBCK, SSB, PTEN, CCDC157, RBP3, CELF5, TMEM91, ZNF85, KCNA4, EPHB6, PUS3, FCGBP, KIAA0586, DUSP14, HCK,
GRAMD1A, CCDC40, SNTA1, HSPB3, KCTD18, KAAG1, PHF2, GHDC, FOXC1, COL26A1, LRRK1, BSN, HRNR, LAIR2, FLNC, ACSM2B, EXOSC7, ACTA1, PEAK1, CCDC175, PLD1, DACH1, ITGA3, ZNF768, PNLIPRP1,
MXRA5, PPP2R2D, MAN2B2, DDX42, BIRC6, ATG13, ZFHX3, ZFAND6, NPVF, P2RX1, MTCL1, CYP2A13, GPD1, MYO15A, DENND1A, ACSS1, NUP42, NFRKB, DRC9, AJAP1, VSIG2, RNF17, ADCK2, PI4K2A, ZNF623,
ARHGAP25, GNPTAB, SQSTM1, SPIDR, KRT16, GABRB2, TGM1, USO1, WIF1, PER3, CUBN, NF1, CLEC18B, RAP1GAP2, RNF213, TOP1MT, KIF4A, TPCN1, NARF, SCARF2, FUT8, AKAP1, CLN8, TMEM171, LAT2,
USP1, BCAS3, MUC19, PXDN, APOBEC3B, SIM1, RTP1, HEPHL1, CFAP46, CA5A, HTR4, ZNF534, PEG3, AOAH, APBA1, CUX1, POM121C, NTRK3, PDXDC1, ADAMTS5, GPR63, DOCK10, JMJD8, HS3ST3A1, MMS22L,
KANK4, KCNB2, DYRK1A, TIAM1, PTPRN, STEAP1B, CDK18, EPB41L3, ARPC1B, NXPE3, PLEKHH3, C1QTNF6, PTPRJ, PROC, GAB4, CAMK4, MICAL3, PRSS12, LRRFIP1, FAM47A, CDH9, EPHA6, OR52N2, SPOCK3, HECW1,
ADRA1D, ZNF260, SH3RF2, EHD3, RORC, KLHL9, RNF8, SLC5A10, TACC3, SETD1A, TBC1D9, KDM7A, BSG, RBFOX2, APOB, STC2, STARD3, KIR3DL2, MYBPHL, PRDM10, ZNF44, NRXN1, ZNF638, PI4KA, GPR135,
KRT6B, DTNB, PEX13, GRIK1, CHST5, EXD3, DNAH9, DAP, KCNG1, TRIM72, NAA11, MUC6, TXNDC16, GPER1, TGFB1I1, STARD8, ARID4B, DNLZ, KRT35, ANKS6, HUWE1, MRPL38, TSPOAP1, PPP4R2, MSH2,
SULT2B1, SLC25A18, ZNF532, PTP4A3, AGO4, FMN2, SAA4, FLNA, PLK1, B3GNT8, CHD5, FUNDC2P1, ABCC6, HACD4, C3, OR13F1, RIPOR3, ZNF441, RTN4R, PCDHB8, AAK1, LILRA3, HDAC9, RB1CC1, PLXNB3,
BAIAP2L1, CACNB2, ACTL9, AGAP2, UBE3C, WNT5B, SLC25A47, THSD7B, GOLGA1, MYH13, ZNF225, GFRA2, DDR2, TPO, GRM5, LRRC47, RAD51AP2, ZIM2, HDAC4, RB1, SPTBN2, CILP2, SLC5A11, KLK14, PRR14,
PRR23B, ANO3, RUNDC3B, OR4A47, EHD2, LAMC3, PCDHB13, KCNK10, CDH4, RTTN, DRAM1, DSP, KANK1, BCKDHA, PTPRG, SCN11A, SLC1A7, PCDHA10, FLG, TRIOBP, HYDIN, CLIC6, FLI1, SDCBP, TENM4,
PROZ, KBTBD12, SEC14L2, DDC, CRYAB, FRS3, PPFIA4, ARFIP2, AADACL3, ADAMTSL3, NFATC3, CNKSR1, CCDC88C, TTLL5, RMDN3, TDRD7, DLD, OR51E1, ZNF66, HOXB7, GALC, MC1R, CLMN, CLIP2, DNA2,
TANC2, CYP8B1, NPY, ANKRD52, EDC4, BLNK, SMC1B, ITIH3, CPT1A, POTEF, NACC1, SNX13, GOLGA6D, ATG10, LZTS1, ARHGEF18, PCDHGB7, CUEDC1, PHACTR2, BBX, BRPF1, CYP1A2, ZNF552, TUSC3, DRGX,
KCNN1, FAM161B, TCEA2, CACNB1, WIZ, ABCA2, TRIM27, OR6N2, ABCC1, MED15, MAMSTR, MBD4, ZNF697, AHNAK2, SURF2, PTK2B, AHNAK, KCTD3, CACNG5, ADCY10, FANCM, TRAPPC3L, PER1, CRYBG2, SLC3A2,
UBE3B, MAPK8IP3, CTAGE1, ZNF777, JSRP1, GRM2, MTMR7, ENG, INTS6, HYCC1, EVPL, MTO1, RPAP1, ANAPC2, ASPHD1, LINGO1, ZNF319, ZC3H4, LAMA4, ADCY9, FBN3, PLEK2, MYH14, DGAT2L6, ABCC5,
PDE4DIP, TNFRSF10A, SOX6, G6PC2, PLPPR4, BTD, CC2D1B, PRUNE2, ZNF462, GJA5, KMT5B, PTPRS, SLC25A29, RGS22, CBX6, OR5T2, SAXO1, TDO2, EVA1A, PML, PCDH12, CDH6, CLUH, PIK3CG, NALCN,
PLA2G4E, KCNN2, CSDE1, GOLGA6B, FLRT1, DFFA, IGF2BP2, BUB1B, KMT2D, GCNT7, ELMOD2, TMEM184A, FBN1, KRTAP5-5, TECTA, DNAH6, TRIM49B, SPDL1, MACF1, CADPS, NECTIN1, IL17RA, IQCN, KIDINS220, EPN3,
BRD3, TMEM201, DZIP1L, TAS2R4, GRIN2D, BABAM1, DNAH10, POU5F1, PIWIL4, MATK, LRRN1, HNF1A, TRIM2, SLC25A12, DDR1, MSLN, PTGDS, COG5, SIAH3, OR8A1, SEL1L3, OXCT2, PIP4K2A, DNAH5, CARD9,
COL6A3, MTCL2, EPHA1, HNF4A, PLXNA3, MARVELD2, COX10, KALRN, SH3RF3, SLC19A2, TNS3, SLC15A1, SLC26A3, FBXO21, NBEA, TRERF1, AP4B1, TBC1D2, PUM1, DRD2, OSBPL6, PPP4R4, THBS4, CLPTM1L, XDH,
ANLN, PCBP4, SYNE2, CHRM4, TNS1, GPC4, STK36, LRP12, INSR, CWC22, IGFBP1, MAN2C1, HTR1A, ANO9, TNR, PDIA6, SERTAD3, ANXA9, SLC22A2, CFHR5, DMBX1, IGBP1, CDH23, MEIS1, PCDHA2,
SCG2, EPHB2, GJA8, PCDHB15, EHD4, B4GALNT4, SYNPR, MYOM3, CIMIP2B, DOCK9, FANCA, ITPR1, CDON, DIAPH1, PHRF1, RFC4, SERTAD4, ZNF213, TMEM131, DHX35, MTM1, PLA2G2F, SLC9A4, ADAMTS7, MMP25,
REEP5, DIP2C, LOXL4, HSD3B2, CADM2, TTLL8, ZNF574, RGS9, EDIL3, TPX2, LAMA3, SLC12A3, HLA-G, SIGIRR, ZNF350, TMEM179B, WWC2, FURIN, C1QTNF1, PCDHGA10, PLIN3, PEX11A, LRP1B, LENG8, DLGAP4,
RYR2, DDX20, POU4F1, L3MBTL2, MRPL32, SPATA31F1, CHRND, TAF1L, UNC13D, RAB3GAP2, TRIML1, MITF, RPA1, ABCA7, GRIK3
